Set: Polycystic Ovary Syndrome
Species: Homo sapiens
Database: Harmonizome dataset HuGE Navigator Gene-Phenotype Associations
Description: OMIM mapping confirmed by DO. [SN]. (Human Disease Ontology, DOID_11612)
Set type: phenotype
Association: gene-phenotype associations by automated GWAS curation
Measurement: genetic association by text-mining

Genes (446):
CRHR2, IRF1, CCR3, MTNR1B, HP, CHFR, UCP1, PPP1R3A, PIK3CB, R3HCC1, ETV5, MC4R, UCP3, PPARGC1A, ACVR1B, MTHFR, TRIB3, SIM1, ESR2, KISS1, ATM, FTO, IL1RN, DBH, CHRND,
NEK4, SSTR1, IGF2BP2, CDKAL1, THADA, PLAU, TP53, CYP2B6, B3GNT5, FST, BMP8B, FAS, ADAMTS9, CGB5, CYP11A1, CCL5, CYP11B2, PRKCZ, FSHR, GNRHR, MTCH2, GHR, MCHR1, EPHX1, HSD17B4,
AMHR2, SLC30A8, CNR1, AKT2, BMPR1A, FGFR1, CHRNA9, WFS1, NEK2, TMEM18, LIF, VEGFA, CHRNB2, FAAH, SREBF1, CYP1B1, SLC22A2, AMH, HHEX, LIPE, ANOS1, IGF1, PGR, NODAL, MAOA,
FLOT1, GDF9, LMNA, OPRM1, DOT1L, SLC2A4, HTR2C, MT-TC, FOXL2, F2, DNAI7, NR1H3, HSD3B1, SMAD4, BMPR1B, TH, FMO3, PDPK1, CAPN5, SULT2A1, IGF2, GNA13, PRKAA2, DRD2, SULT1A1,
BDNF, FEM1C, DRD1, SRD5A2, INHBE, NR0B2, TGFBR1, PDYN, IGF2R, PLA2G7, DRD5, IRS2, AFF2, IDE, KCTD15, CBL, LEPR, CASR, HSD11B1, GDF11, TNF, ACVR2A, GDF3, CYP2A6, NOS3,
INSRR, ADRB2, GRK3, PPARD, PLIN1, GHRHR, CD40LG, IGFBP1, ACVR1, AOPEP, CYP1A2, CHRNA2, STAR, PROKR2, PDE8A, SCARB1, PTPN11, GHRH, ARRB2, ACVRL1, HIVEP1, MAOB, CRHR1, GREB1, SMAD3,
HTR1A, PROK2, INS, IGFBP3, PTH1R, SUOX, GDF6, CYP2C9, NLRP5, RAD54B, AIRE, VCAM1, ACVR1C, SLC2A4RG, GDF2, TGFBR3, CHRNA1, PRKAG3, FOXC2, PIK3R1, RETN, TENT5A, GNAQ, EIF2B4, AR,
ABCC8, IKBKG, LEFTY2, PTK2B, ESR1, YAP1, GH1, ZNF71, PENK, PCM1, LPIN1, TNFRSF1B, POLG, TOX3, GHRL, FEM1A, GATA6, GDF7, ECT2, CCK, PPIF, BMP3, SMAD1, POF1B, GSK3B,
MFHAS1, SSTR3, SSTR4, NPY, CYP2D6, ACE, CGA, SERPINE1, EBF2, CYP3A7, CRK, HTR5A, GDF10, NEGR1, MT-TD, PIK3CA, F13A1, APOE, ADAMTS13, OPRD1, HSD17B6, INHA, DOK5, CHRNA3, IL10,
SLC6A4, RPS6KB1, LEP, SUMO1P1, NKX2-1, LRP5, SH2B1, GABBR2, COMT, ANKK1, IL1A, TCF7L2, INSIG2, MTR, PPARA, INHBC, GSK3A, EME1, UGT2B4, HSD17B3, HLA-B, CAPN10, FSHB, STK11, BMP6,
DRD3, MCF2L2, PPARG, RAB5B, BMP4, GYS1, RPS6KA1, PCSK9, ANXA5, FABP4, ITGB3, RHOQ, FYN, INSR, HBE1, MIF, IL6R, SMAD5, PPP1CA, SST, IRS1, PCSK1, TACC1, FRAT1, CHRNA10,
UCP2, AQP8, BMP15, SLC12A7, DDC, CDK5, CHRNB3, GDF1, HTR2A, LPP, MC3R, CBR3, AKR1C3, LTA, KRAS, FMR1, SH2B2, GNAS, SORBS1, NOG, CHRNE, HLA-DRB1, IGFBP6, SSTR2, POMC,
ICAM1, FGFR1OP2, TGFB1, GSTM1, SLC2A12, CHRNB4, LEFTY1, PIK3R2, CYP21A2, SMAD2, IL6, DENND1A, ROCK1, DKK1, NFKB1, STS, PTH, IGFBP2, HSD3B2, FRAT2, EML1, PRLR, BMP7, CHRNA4, CITED4,
HMGA2, CDKN2A, ADIPOQ, HSD17B2, BMP10, SLC2A6, TPH1, POU1F1, NR3C1, LDLR, PAPSS2, ALDH1B1, BMP2, DIAPH2, SPAST, TGFB2, EIF2B2, BUB3, SERPINA12, LHCGR, SMAD7, NBN, MT-TE, IGFBP5, PTEN,
OCTN3, MTNR1A, ADIPOR1, MSTN, PRKCA, MC2R, IGFALS, BMP5, UGT1A1, SSTR5, CHRNA6, AGTR1, TAX1BP1, SLC22A1, UGT2B7, SMAD6, LHB, SREBF2, MEF2A, FMN2, GNRH1, TM7SF3, HLA-A, GSTT1, CHRNG,
CHRNA7, MEP1A, ENPP1, FBN3, EIF2B5, IL18, BMPR2, ABCA1, TGFBR2, IGFBP4, FLOT2, CHRNA5, FMO1, AKT1, F5, ADRB3, CDKN2B, SGTA, TNFRSF11A, CDK12, GALT, KCNJ11, AKAP11, IL1B, HSD17B1,
CHRNB1, SLC6A3, GYS2, INHBB, RAPGEF1, INPPL1, SRD5A1, PRL, OPRK1, INHBA, INSL3, CYP19A1, HMGCR, CEP70, MT-TR, GNA12, CYP17A1, PTPN1, AGT, GNPDA2, MT-TK, CYP1A1, SHBG, ACVR2B, SEC16B,
BCAT1, GNB3, VDR, CYP3A4, KISS1R, TGFB3, NFKB2, PRKCI, LEPROTL1, PON1, FAIM2, MAP3K7, IGF1R, FEM1B, DNAJB1, AKR1C2, MMP1, MAPK14, FOS, H6PD, GABRB2
